# hsa-miR-1301

Organism: Homo sapiens
Source: Harmonizome dataset TargetScan Predicted Nonconserved microRNA Targets
Set type: microRNA
Association: target gene-microRNA associations predicted using nonconserved miRNA seed sequences
Measurement: association by computational motif search

microRNA 1301. microRNAs (miRNAs) are short (20-24 nt) non-coding RNAs that are involved in post-transcriptional regulation of gene expression in multicellular organisms by affecting both the stability and translation of mRNAs. miRNAs are transcribed by RNA polymerase II as part of capped and polyadenylated primary transcripts (pri-miRNAs) that can be either protein-coding or non-coding. The primary transcript is cleaved by the Drosha ribonuclease III enzyme to produce an approximately 70-nt stem-loop precursor miRNA (pre-miRNA), which is further cleaved by the cytoplasmic Dicer ribonuclease to generate the mature miRNA and antisense miRNA star (miRNA*) products. The mature miRNA is incorporated into a RNA-induced silencing complex (RISC), which recognizes target mRNAs through imperfect base pairing with the miRNA and most commonly results in translational inhibition or destabilization of the target mRNA. The RefSeq represents the predicted microRNA stem-loop. [provided by RefSeq, Sep 2009] (NCBI Entrez Gene Database, 100302246)

Genes (389):
HBS1L, PADI4, SYT14, CNTLN, CTSV, C5orf47, LMNB1, LDLRAD2, FKBP5, CCDC185, MTARC2, IGSF5, FYB1, CD46, PNPLA4, ZNF302, JKAMP, SKIL, TESK2, MRPL57, CPLANE1, C17orf58, GPN3, SH3GL3, HACD4,
DNAJB11, PIF1, PAQR5, TBC1D21, DDX47, CSPG4, ADAM21, AP1S3, RNF222, SYNJ2, RNLS, APOD, FBXO34, PHF20L1, TEDDM1, HEBP1, PIN4, LUZP6, DGAT2, RBM15B, ACSL3, TRIM38, LUC7L, OTOR, SELL,
ANO6, METTL14, CUL4A, FDXR, RASA3, GDI2, SLC33A1, TCHP, KRT20, GABARAPL1, BTC, H2BW2, DYNLT3, GPR55, ELF3, ABHD12, GARIN4, CDK5RAP1, MAP2, SLC66A3, TMF1, RREB1, SLC60A1, TRIAP1, PDE11A,
SACS, NPTXR, BTBD9, SOX2, ABCG1, RHBG, PARVA, MED31, ELAC2, RAVER2, SULT1E1, ELMOD1, TNPO3, UBE2NL, BCR, ATP1B3, DIPK1C, USP35, CFAP61, MUC12, DHRSX, CCN4, PLAAT5, ACTR1A, INPP5E,
ASF1B, SLC9A8, LIN28B, THOC7, GPR15LG, SUCO, SLC37A2, SNAI2, SLC12A3, CYB5B, ANAPC11, PRDM2, NRG4, RANBP10, HLA-C, TIPE3, DIP2B, HLA-B, STAT5A, SHOX2, PLG, FBN3, USP36, MYO5C, CCDC152,
APAF1, SAGE1, NUDC, SETBP1, BORCS8, FCGBP, COL12A1, TSC22D3, NDRG3, TOM1, CSNK1A1L, FAN1, PPIF, OSGIN2, CD36, POLR3H, TRIM14, LARGE1, CDCP2, MKRN2, NALF2, FLG, CATSPER2, MCTP2, NCBP3,
LGALS8, CHN1, ZNF182, CCDC32, MTPN, PHTF2, DTNBP1, PGRMC1, CLCN4, GPRIN3, DIAPH1, ZNF333, CHLSN, DGKE, LMOD1, ACE2, SIRT1, IAPP, FAM219B, C6orf89, DNPEP, SASH3, PHF19, EMILIN2, RSAD2,
RIF1, IHH, TBC1D10B, TCF21, CHST3, CLRN1, CHDH, MYBL1, IFNAR2, FAM174B, VAV3, TMTC2, PWWP2A, CDC50B, HOPX, C1QTNF9, FAM120B, ECM2, VASH1, NPY1R, LOC389831, TPO, MYH9, TRIO, NOL9,
KHK, EMSY, SLC25A24, FABP2, C22orf46P, CCT6A, PDIK1L, RTN3, CNOT6, COMMD8, ANKRD55, RHOA, ESM1, CFAP161, NOL4, RADX, S100PBP, CD300LG, ATP8B4, PPP4R3B, CHRNA2, LIPA, GASK1A, MATCAP1, NXT2,
TTLL6, AMER3, PAQR8, RBMXL1, PGM5, PLA2G4A, ATG4D, NIPSNAP2, EVA1B, NATD1, RIC1, SLC46A1, TMEM161A, C4orf33, RUMY1, STPG4, NUTM2G, CD109, SLC6A15, MAP4K3, SEC22A, UBQLN3, RIOK1, DPF2, TRIM9,
PPP1R13B, ANO2, DGAT1, FANCC, SNRNP48, NFATC2IP, C2orf69, NPPA, RASSF6, RUMY4, ANXA5, SLC31A2, TMEM40, GNG4, RUMY2, IL11, RNF38, NT5C2, TRUB1, CYP1B1, SETD4, CCL18, ABCA5, ERLIN2, TMEM169,
VGLL3, TMEM67, NFYC, HGSNAT, MYO7A, ZNF586, MMP8, TP63, ZNF426, DBX2, PPP6R2, ZNF750, TCN1, FUT4, IL7, IKZF1, TMEM161B, MACO1, ODR4, EPB41L5, SNAPIN, SEPTIN6, PTPRJ, RBPJL, NHS,
USB1, NT5DC3, ORMDL2, FCGR3A, NALCN, HEXD, SAA2, C5, SPRED2, NUDT13, MPPED2, GFOD1, GDPD5, ZCCHC2, SHISAL2B, FGD5, KCNS1, NCMAP, IL21R, TMC8, ZNF706, GRIP2, DIP2C, TRPC5, RTL8C,
AIM2, MRAP2, MKLN1, TEX2, ZNF776, NUDCD1, NBN, KIF3B, C9orf163, QRSL1, SAMD7, RPS6KA2, KLHL1, FCGR3B, TAF5L, ANKRD30A, IL17C, LIN54, TNN, JMY, CD86, DPPA4, MLIP, MTCL3, RSRC2,
BCL2, GRHL1, MT1M, ZNF22-AS1, USP15, WDCP, EML4, KIAA0408, RPS6KA6, DUSP28, VPS13C, OTULIN, ZNF844, PXMP4, KLHL8, HSPA13, ANKDD1A, IFT70A, MEPCE, KIFAP3, CSE1L, UBE2Q2, OLFM1, SRP19, LEPROTL1,
SIX4, BPHL, ZDHHC17, TPM3, ZNF483, INPP5A, TNNT3, ALDH1A3, FAM9C, SLC39A11, CDK17, B3GNT3, GDE1, NRF1

Link: http://www.targetscan.org/cgi-bin/targetscan/vert_70/targetscan.cgi?mirg=hsa-miR-1301
